Organism: Bos taurus
Source: Gene Ontology annotations
Aspect: biological process
Evidence codes: IEA electronic annotation

Genes annotated directly: involved in, IEA (7):
- SETX (senataxin)
- MITF (melanocyte inducing transcription factor)
- FOSL1 (FOS like 1, AP-1 transcription factor subunit)
- TWIST1 (twist family bHLH transcription factor 1)
- JUN (Jun proto-oncogene, AP-1 transcription factor subunit)
- BCLAF1 (BCL2 associated transcription factor 1)
- NME2 (NME/NM23 nucleoside diphosphate kinase 2)

Further genes annotated to more specific terms (25):
MED1, PSMC6, TAF3, SUB1, TAF9, TAF6, MED18, SRF, MED4, TAF4B, ZNHIT1, TAF5, MED17, TAF7, PAXIP1, KAT8, HNF1A, MED24, TAF4, PIAS1, DHX36, MED12, GTF2A2, MED16, GTF2A1

GO term: positive regulation of DNA-templated transcription initiation
Any process that activates or increases the frequency, rate or extent of DNA-templated transcription initiation.
Identifier: GO:2000144
Synonyms: positive regulation of DNA-dependent transcription, initiation; positive regulation of DNA-templated transcription, initiation; positive regulation of initiation of DNA-dependent transcription; positive regulation of transcription initiation, DNA-dependent
Parent terms: is a positive regulation of DNA-templated transcription; is a regulation of DNA-templated transcription initiation
Regulates: positively regulates DNA-templated transcription initiation
Child terms with annotated genes: positive regulation of transcription initiation by RNA polymerase II (25)
